Gene set: MP:0000026 abnormal inner ear morphology
Species: Mus musculus
Database: Enrichr library MGI Mammalian Phenotype 2017
Set type: genes associated with a phenotype

Genes (43):
- Anp32b (acidic nuclear phosphoprotein 32 family member B)
- Ap3d1 (adaptor-related protein complex 3, delta 1 subunit)
- Atp2b2 (ATPase, Ca++ transporting, plasma membrane 2)
- Atp6v0a4 (ATPase, H+ transporting, lysosomal V0 subunit A4)
- Cdh23 (cadherin related 23 (otocadherin))
- CMAHP
- Ednrb (endothelin receptor type B)
- Espn (espin)
- Eya1 (EYA transcriptional coactivator and phosphatase 1)
- Fgf10 (fibroblast growth factor 10)
- Fgf3 (fibroblast growth factor 3)
- Fgfr1 (fibroblast growth factor receptor 1)
- Foxi1 (forkhead box I1)
- Gata3 (GATA binding protein 3)
- Gbx2 (gastrulation brain homeobox 2)
- Hmx2 (H6 homeobox 2)
- Hmx3 (H6 homeobox 3)
- Hoxa1 (homeobox A1)
- Hspg2 (perlecan (heparan sulfate proteoglycan 2))
- Idua (iduronidase, alpha-L)
- Ift88 (intraflagellar transport 88)
- Ildr1 (immunoglobulin-like domain containing receptor 1)
- KCNE1B
- Kcnq1 (potassium voltage-gated channel, subfamily Q, member 1)
- Tbx1 (T-box 1)
- Lmx1a (LIM homeobox transcription factor 1 alpha)
- Mitf (melanogenesis associated transcription factor)
- Naglu (alpha-N-acetylglucosaminidase (Sanfilippo disease IIIB))
- Otx1 (orthodenticle homeobox 1)
- Pax2 (paired box 2)
- Phex (phosphate regulating endopeptidase homolog, X-linked)
- Scube3 (signal peptide, CUB domain, EGF-like 3)
- Sfswap (splicing factor SWAP)
- Six1 (sine oculis-related homeobox 1)
- Slc12a2 (solute carrier family 12, member 2)
- Slc12a7 (solute carrier family 12, member 7)
- Slc26a4 (solute carrier family 26, member 4)
- Sox2 (SRY (sex determining region Y)-box 2)
- Srrm4 (serine/arginine repetitive matrix 4)
- Tnfrsf11b (tumor necrosis factor receptor superfamily, member 11b (osteoprotegerin))
- Tyrp1 (tyrosinase-related protein 1)
- Vangl2 (VANGL planar cell polarity 2)
- Zeb1 (zinc finger E-box binding homeobox 1)
